TG(20:3(5Z,8Z,11Z)/14:1(9Z)/20:3(5Z,8Z,11Z))
Homo sapiens, Harmonizome dataset HMDB Metabolites of Enzymes

Link: http://www.hmdb.ca/metabolites/HMDB50995
Set type: metabolite
Association: protein-metabolite associations by manual literature curation
Measurement: association by literature curation

Genes (34):
APOA1, APOA4, APOA5, APOB, APOC3, APOE, CD36, CEL, CES1, CETP, CPT1A, CPT1B, CPT2, DGAT1, DGAT2, LIPA, LIPC, LIPE, LIPF, LIPG, LPL, MGLL, MOGAT1, MOGAT2, MOGAT3,
MTTP, P4HB, PLB1, PNLIP, PNLIPRP1, PNLIPRP2, PNPLA3, PNPLA4, SLC27A1
